Wilson disease
Homo sapiens, Alliance of Genome Resources disease annotations

A metal metabolism disease that is characterized by excess copper stored in various body tissues, particularly the liver, brain, and corneas of the eyes.

Identifier: DOID:893
Synonyms: cerebral pseudoscleroses; cerebral pseudosclerosis; copper storage disease; hepatic form of Wilson disease; Hepatocerebral Degeneration; hepatocerebral degenerations
Parent terms: is a liver disease; is a movement disease; is a basal ganglia disease; is a metal metabolism disorder; is a Nervous System Heredodegenerative Disorders; is a Metabolic Brain Diseases, Inborn
Evidence codes: IAGP association of genotype and phenotype; IDA direct assay; IEA electronic annotation; IEP expression pattern

Associated genes (8):
- ANXA5 (annexin A5): marker via orthology, IEA based on Anxa5 (Rno)
- ATP7A (ATPase copper transporting alpha): marker via orthology, IEA based on Atp7a (Rno) | implicated via orthology, IEA based on CCC2 (Sce)
- ATP7B (ATPase copper transporting beta): implicated, IDA PMID:15511628; IDA PMID:16803697; IAGP PMID:32043565; 1 more | implicated via orthology, IEA based on Atp7b (Mmu), Atp7b (Rno), CCC2 (Sce)
- CP (ceruloplasmin): marker via orthology, IEA based on Cp (Rno) | marker, IEP PMID:18556333
- CYP27B1 (cytochrome P450 family 27 subfamily B member 1): implicated via orthology, IEA based on Cyp27b1 (Rno)
- HMGCR (3-hydroxy-3-methylglutaryl-CoA reductase): implicated via orthology, IEA based on Hmgcr (Rno)
- SLC31A2 (solute carrier family 31 member 2): implicated via orthology, IEA based on Ctr1B (Dme)
- SMPD1 (sphingomyelin phosphodiesterase 1): implicated via orthology, IEA based on Smpd1 (Rno)
